Organism: Homo sapiens
Source: ChEA3 tissue library, upper GI
Content: genes co-expressed with the factor in samples of this tissue

Co-expressed genes (300):
FGF18 WASH2P CCDC102A DDX53 PKMP3 SNRPCP3 RP11-144C15.2 ATP5F1EP2 UBTFL8 HMGN1P20 RPL39P36 RP11-522B15.1 DNAJB1 STARD6 CTD-2545M3.6 RP11-532L16.1 UBA52P7 HIGD2A PTN TARS3 SAP30 RERG RADX SNAI2 TVP23BP1
NPPC MTFR1L SPDYE21 ANKLE1 FABP5P2 ANKS1B ZSCAN32 PLK5 EEF1GP8 ZFAND2A ADRB3 CTD-2533K21.1 RP11-47G4.1 RP11-697E2.6 SNCAIP PXK RP11-270C12.3 RP3-522D1.2 AP000361.2 RPL23P2 RP11-713H12.2 FAM86GP UBL5 LAMTOR5P1 LUC7L3
RP4-728D4.3 NTN5 SCML2 CYS1 RP1-199J3.5 DUXA ZNF253 PDE11A RP4-581O6.1 SHISA7 RGR RP11-511H9.3 TMEM221 RP3-403A15.1 GOLGA8N MTND2P8 RPL7AP34 SLC25A30 ATP8B3 CTD-2021A8.3 BRMS1L ZC3H12D RP11-106J23.1 MTCO3P12 HACD1
ARGFX C22orf39 G0S2 RPL23AP55 SOHLH2 RPS7P15 NR2F1 DNAJB4 ENPP3 RP11-486A14.1 HOXA6 PXDNL RP5-1028K7.3 ATP5MG EMILIN1 TOGARAM1 RPL34P31 CLMP AC016549.1 HOXB5 CYP27C1 RP5-890O15.3 ADAMTSL5 TERB2 RP11-841C19.1
RPS2P24 RP11-16E23.4 NDST4 CTD-2651B20.2 TIPIN MRPL22 FO538757.1 GPR143 BNC2 AC010646.3 SMAD9 TMEM100 GALNT13 STIMATE-MUSTN1 NUP42 SIL1 AC093106.4 CBX1 NOP56P2 AC092933.3 ADAMTS19 NDUFA9P1 SPRY4 FEZ1 MUTYH
LRRN1 EMC6 CUEDC2 RP11-849F2.7 RP11-29H23.5 AC024592.12 TEX56P MYDGF MEX3B LRRC17 RP4-800G7.1 RP11-619A10.1 CD248 TAF11 RHD MGMT FIP1L1 RP11-182J1.14 SLCO1C1 SNAPC1 SMIM13 UVSSA ZNF415 CTRC FUZ
AC093698.1 POLN PPP3CB RPL5P14 RPP30 ACMSD WDR41 SURF2 RPL21P133 RPL5P11 TLR10 H2BC8 NT5DC2 LANCL2 DZIP1 RP11-507M3.1 RP11-706O15.8 TBX2 DBF4 RP11-572F4.1 SNRPCP13 COL26A1 CDK14 RPL24 RP11-382A20.3
RP11-140L24.3 RP11-724O16.1 THAP2 WDSUB1 PXDN ABCB7 MED10 HLA-DRB6 LUZP2 NOSIP CDKL3 FAM197Y9 LRRC37BP1 BEST1 GSTM1 ADGRL1 CTD-2287O16.1 MTATP8P2 ZNF362 LSM3 UBE2J2 RDX CH17-164J11.1 TTLL10 TGS1
AC012454.4 HMG20B CDC42EP2 CHD6 PRSS37 LIG4 RPS15A RP11-407P18.1 SMN2 RBM28 AC009362.2 ANAPC10 CLCF1 CPXM1 CA10 ADAMTS7 C8orf44 PECR SEPTIN11 EID1 ALG8 EVA1B MT-ND3 PRDM6 RPL17P41
RP11-208P4.1 ZNF181 RP11-271C24.3 MDK HNRNPA1P3 EOLA2 TCF21 ZNF248 RNF24 ZDHHC17 ITSN1 RP11-561N12.6 LRRC37A16P ATP6V0C ADGRV1 FAM229B RP1-13D10.3 ZPBP2 NUDT17 MIA CH17-472G23.2 RGPD1 AC005300.5 MCHR2 ALKBH4
RAB28P2 PIF1 TIPRL WDR55 CH17-248H7.3 POGLUT2 RP11-64K12.1 EMP3 CDKN1C HECW2 C6orf120 ZFHX4 YTHDC1 AC136616.1 RPL10P3 ALDOAP1 S1PR2 RPL37P3 TBC1D3I RPS7P10 RAB28P3 ZNF526 MSTO1 SNCG ZNF695
DMBX1 GUCY1B1 AFF2 RPS25 AC009237.8 RPL41P2 ANGPTL1 THUMPD1 RSPO3 OR7E94P KLHL27 LRRC10 GFRA2 MFF SP140L KRT10 SS18L1 UBE2NL AC000095.12 POTEJ PHYHIPL SEC63P1 SLC25A46 RP5-864K19.6 SSR2

Transcription factor: TSHZ3 (teashirt zinc finger homeobox 3)
